Set: H3K4me3 HEK293 hg19
Species: Homo sapiens
Database: Enrichr library ENCODE Histone Modifications 2015
Set type: genes marked by a histone modification in a cell type, from ChIP-seq
Resource: http://genome.ucsc.edu/ENCODE/downloads.html

Genes (2116):
INAFM1, ST3GAL2, FAM184B, GPR3, DOK7, DUSP9, KCNQ5, PID1, CDK11B, CDC42BPG, IGFBP3, KTN1-AS1, C3orf38, RBM20, CTBP1-DT, KRT18, CSRP1, LRBA, MIR1470, ZNF417, KCNN2, POLA1, UNC13A, ENTPD3, DOK5,
YY1AP1, RAB13, MMGT1, SIAH1, GSTA4, C6orf147, CBX6, LOC440600, STK33, SUPT7L, HES2, STK25, PIPOX, ZNF414, SPSB4, HDAC4, WDR33, C1RL-AS1, RNU6ATAC, CDKL3, CCDC90B, APEH, CCNJ, GPR6, MBNL3,
CASKIN1, MAPK8IP1, EXOSC8, PPP6C, LAPTM4A, FBXW11, STIM1, FLII, LOC646851, COPA, JHY, FAM50B, CARD8-AS1, RAET1K, LAMTOR5, SUZ12P1, TP53INP2, TOB2P1, ZNF428, LANCL3, HTR7, USP34, ARHGEF12, ABHD14A, NXN,
SKOR1, PCDHA13, IFITM2, DRAM1, LOC100133612, UBXN2A, TGFBR1, ARFGEF1, UBXN8, CDK6, LOC340544, CCDC142, NR2F1-AS1, RGS6, RAI1, HS3ST3B1, NOP58, H2BP1, PTMA, ASPNAT, AGPAT5, AKAP11, PPM1L, PTPRD, LOC100302401,
SYT6, TMEM185B, GPR107, GADL1, ING1, ADAMTS20, INPP4A, CIDECP1, RAC1, HNRNPUL2-BSCL2, PEX11B, AFG1L, TGOLN2, ELL3, LHFPL1, LAMA3, NME6, PRR5, RYR3, PRXL2B, MDK, COL5A3, PIANP, FIGN, BRWD3,
RTN1, LRP12, LAPTM4B, MAT2A, CDK2AP1, LENG1, ZNF787, TOMM70, SNORA84, SHROOM2, GUCY1A2, PI4K2A, AGO2, JAG2, LOC283335, KLK13, ADIPOR1, BTBD2, KLHL17, MIR4530, TNFAIP3, FOXF1, UBLCP1, LSM1, SPATA33,
SMG6, EOGT, NKX2-4, ZNF717, MATCAP2, RNU4ATAC, MED14, RAB27B, SNORD74, NEDD4, KCTD16, BROX, BEND5, COLGALT2, UBE2J1, APIP, CCNT1, GRB14, INPPL1, LOC100289509, TPRA1, SS18L1, FEM1A, MZT2B, SRSF8,
ZNF33B, TEKT4P2, LOC728392, SLITRK3, LMCD1, TSC22D3, SYPL1, LOC155060, ZFYVE9, DSCAM, DNAAF19, LOC400027, SEC24B, NKX6-1, SERPINB1, MIR210, LINC00240, TMEM45A, DIS3L2, TRIM28, CDHR1, PHKA2, MRTO4, CIC, VAX1,
ITPA, CENPS, DNAJC13, ANKRD18A, TBCB, BMS1, GRWD1, MFSD6, ASXL3, PTP4A1, NUDT18, UAP1L1, SEC11A, TMEM86A, CMPK2, PIGV, ZFP64, SHH, CACYBP, KIF4B, MAP7, GTF2A1, GHSR, POLR1G, NUTF2,
TRAPPC4, PLPP4, RPP38, H2BC7, BMP3, MAP3K21, MPPED2, TRIM71, GCNT2, KRT80, SLCO4C1, PLD5, ATP8B3, IQGAP2, CPEB1, AXIN1, TYW1B, CABCOCO1, CCKBR, MYO5B, CALM2, MIR4634, CCDC24, G6PD, CEP63,
PTPN21, FGF2, CHST3, SNHG4, MPZL3, EPM2A, PLCB4, WBP1, ENO1, ZFHX2, ANKRD1, MIR4434, RNF220, LOC100132352, MXI1, SLC2A13, HCG4, PIP5KL1, MANSC1, CD70, SWSAP1, TRUB2, C2orf72, FLJ36777, MRPL9,
BHLHE41, PKD1, NUP62, GALNT6, YAE1, PXT1, CHMP6, BIRC3, EIF3B, MAPK7, SRP54, LOC100131320, ATG4D, ST8SIA5, PRDM1, SLC2A4, SLC25A14, ZFTA, POGK, PSIP1, LOC100133315, C19orf48P, H2AC20, LOC100129662, PPP2R3C,
SLK, YBX1, H2BC15, TRIM62, ATP10D, PPFIBP2, STK11IP, CDK2AP2, IVD, TMEM53, RAE1, MEX3A, MIR423, COBL, KLF9, ZBTB44, SMG7-AS1, HYI, DLX6, RAD17, NOTCH2NLA, RPL39L, UBE3C, ACOT7, IGSF3,
BRWD1, APBB3, SNTB1, CCDC134, NT5M, TKT, LOC339874, NIP7, MTBP, RBKS, APP, FMC1, MYCBP2, SCUBE3, LINC00471, NPBWR1, CSF1, C11ORF48, CXXC1, MYB, CACNA1C, MDH1, H2BC12, MAP1S, SFN,
RAB40C, MARCHF9, HOXB5, PSCA, TEAD4, MAP2K2, BCL3, CDK13, ZNF560, CFAP20DC, ALPL, SCG3, GRHPR, RPP25, PAOX, DNAJC4, ZNF628, MBD1, SSR4, PCDHB13, ANKS1A, MSANTD4, CBLL1, FAT4, ZNF518B,
MICAL1, IFT70A, TMEFF1, PSMB2, JOSD2, CBX5, SLC22A23, FRMD5, RIBC1, PTBP2, ZFPL1, MIR3613, TAF5L, LEMD2, MIR611, GARIN5A, NIPA1, LOC100134368, MINAR1, SLC25A33, CAP2, MIR574, STX3, MIR2682, NPR3,
RIMS1, DIS3L, MIR9-2, GTF2H1, EPAS1, PSMB5, KBTBD3, TAF9, GSTO2, CERS2, MIR3936HG, PCDH20, APOM, PRICKLE4, JADE1, STARD4, ARHGAP17, IDI1, EPHB2, ZNF335, FJX1, CTDNEP1, PIGX, TIMM8A, HMX2,
CCSAP, REL-DT, WNT2, DPY19L2P4, DENND5A, GDPD5, DR1, EGFEM1P, LOC402160, HEXIM1, SNX9, IFT80, CORO7, ARHGAP11B, AADAT, SCGN, HUNK, ADRA1B, LOC100507466, RNF167, GPR176, LOC100190938, ARFGAP2, LOC100128252, BEAN1,
MIR4754, TERF1, KHDRBS3, SIX4, CLN3, CTDSPL2, TM6SF2, BRSK1, PPP4C, NUCB1, PRKCH, EBF1, MAML2, YRDC, WWC2, SFT2D1, THAP7-AS1, SCIN, TIMM17B, RPS27L, RANBP9, PRKG1, SIAH2, NSMAF, EML5,
CAPN15, CYP46A1, SOS1, PDAP1, GMEB2, RNF38, B4GALT4, EFNA4, BAG4, ADO, OCEL1, LINC00574, PPP2R5A, ZFAND3, PLEKHA2, SH3BGRL, SRCAP, ESYT3, ANKRD20A8P, SESN3, ZXDA, INAVA, CLTC, FIS1, RAB21,
SLC71A2, PACSIN1, DNAL1, ARPC4, GABPB1, DCC, MGMT, MPP2, GJB2, COPS8, LRRC42, LOC153684, SGMS2, ZNF688, CHMP4A, MAPRE2, GLT8D1, RIC8A, VPS37C, PPT1, ERCC1, NIPSNAP3B, UBN2, FASTKD2, GLB1L3,
PGAM1, PARD6B, KLF12, LAGE3, SV2C, LOC400940, GALNT16, H1-10-AS1, B4GALNT4, TAOK1, ITGA3, ALKBH7, ANO5, DORIP1, KCNF1, LOC100506783, LOC641518, RNF19B, PANX1, PPP1R37, NMT1, RPL24, LRFN2, PYGO1, SCARNA13,
WDFY3-AS2, HIP1, KCNT2, PDCD10, RPP38-DT, SCAMP2, NMB, FBXL13, TBC1D9B, FOXD3, CLPB, SGK3, SNORD60, FOXK1, KCMF1, TYW1, RUNDC3B, BCO1, FST, FBXL7, LOC100507462, CHSY1, C6orf52, PITX3, XKR8,
TMEM201, PADI2, FBXO45, TTYH2, PLEKHB2, GAB3, PDE7A, SYPL2, NR2E1, C2CD5, THEMIS2, LOC100128292, CHRD, SLFN12L, CSAD, CAPN1, LOC646903, ID3, SLC16A13, PRKCE, CENPP, ZNF815P, CERS5, KHDC1, CHORDC1,
FBXL8, SLC6A1, CTNS, SRCIN1, MN1, TBCK, PLAA, LRIG3, ACIN1, SRD5A3, PPP1R12A, SIM1, POC1B-GALNT4, GRIN2C, TM2D1, CNNM2, SGPP2, RREB1, PIP5K1B, LRTOMT, UBC, MADD, B3GALT5-AS1, MVB12A, HSD17B7P2,
PRORSD1P, SNORD68, RHOV, NDP, LOC91149, SLC37A2, PCDHB14, ADGRL4, RAX, SUDS3, SP8, KDR, ZNF165, INTS15, PIP4K2B, HIVEP1, CERT1, MTMR7, PCDH17, CA13, NKIRAS2, PAX1, PPDPF, CYP4F22, RNF180,
TMUB2, TBX20, TBX2, EBNA1BP2, TARBP1, MIR3665, KCNJ11, ZNF768, GARS1, GABPB2, H4C1, RRM2B, FBXO11, ART5, KDM4A, ELAVL2, COMMD10, TPT1, ISG20, LOC100499484, LRR1, DNAJC6, CTNND2, DIS3, PRKAR1B,
RAB12, VAT1L, APBB1, PPP3CC, HOXD11, SLC22A4, GFPT2, ZDHHC21, RPL23AP82, H2AC21, POC1B, MAP2K6, METTL4, ELP6, DDX19A, DKK2, RAB11FIP3, FXR1, GNA14, STC2, STX8, TMT1A, LINC00265, PSMD13, RHOC,
AGTR1, LAMB1, LY6S-AS1, UBR5, CDYL2, KLHL18, CCDC160, LOC220729, CD24, SPACA5, SDHAP3, SMCHD1, NPY1R, PHF8, MPPED1, ASTN2, TNFRSF10B, NFATC2, NOVA2, SNORA80B, CA12, PIM3, CCN3, MIR3678, KLHDC1,
RASSF5, TFPI2, MRI1, CPE, SP1, SIDT2, SMURF2, SNORD50B, PES1, IL12A, MIR638, AARD, NRARP, SDC1, WHAMMP3, ZNF883, PDE6D, KAT2B, PCSK6, CDH11, VPS54, MRPS12, HDHD5-AS1, TOB2, CDH2,
METTL18, ZNF41, DRC11, ADAMTS19, SNORA78, RTN4RL1, VWC2, CPS1, SRP9, H2AC13, RAMP2, KCTD20, DCPS, MAP1B, WDR70, TNRC6A, ZNF775, ARHGAP29, LIG3, PGAP3, NPDC1, LRRC4B, ARRB1, MESP2, PICK1,
TMEM131, NT5DC1, TRIM7, GBP1, IL6, TMEM243, DPH6, NUS1, TRIM2, PLCB1, SLC39A10, PURA, MRRF, BMP8A, DISP3, H1-10, ZCCHC14, MEAF6, POM121, SEMA3C, FIBCD1, ADRA1D, RTL6, IL1RAPL1, NRROS,
CNTN5, BACE2, SRXN1, AMDHD1, HCN4, IFI27L2, MAST2, DYRK1A, JAZF1-AS1, GLYCTK, MRAP2, ANKRD13A, ST6GAL1, FBXL15, CDH23, SLC34A2, ROBO2, LOC389247, TLE1, IMMT, TMEM151B, SH3GL2, MYO18A, BCR, ACVR2B,
FZD5, AVEN, RIT1, ZBTB37, PACS2, LOC100505894, CPAMD8, TNRC6B, GLUD2, KCTD3, FRMPD1, PFKFB2, KIAA1217, HERC5, NPRL2, TOP2B, CRYBG1, PILRB, SNORD55, SMIM19, LOC93622, MIR4645, TTC31, NCAPD2, PGGHG,
LNPEP, DUSP2, FRMPD4, NIPSNAP1, ENKD1, COQ2, LNP1, RNF146, MTUS1, MIR484, CDH9, ARAP1, ARAP3, LOC100630923, RGL1, PSME4, NICN1, SFI1, CDC25A, DGCR8, QKI, CENPO, SLIT3, CLPSL2, ARHGAP20,
FDX1, ADGB, CASP9, SPTSSA, PBX4, GNG8, FBXO2, TMEM130, FAM86FP, AKAP13, CCDC102B, ADPRH, TIGD1, PAXIP1, LOC100630918, TSHZ2, ANKRD30BL, MRPL13, FGF19, PCDHB18P, SLC38A3, HRH3, GJA3, FAM167A, RPL27A,
PPP1R9A, TMEM167B, ITGAV, AAK1, BMP8B, CRY1, TTC23L, PCDHGB5, LOC100506686, MIR92B, SOWAHA, PTF1A, MED22, CDK11A, CTDSP2, ZNF286B, HECTD1, PELP1, KLF13, NTN3, TBC1D1, FGFR1, NPEPPS, DUSP26, ACP2,
BYSL, SIGIRR, TRAF5, MIR1204, SPEN-AS1, PLEKHM1P1, GALNT12, MIR933, CCS, OTULIN, TTPA, MLST8, RABL2A, PIGB, PHTF1, KCNS2, MIER3, ZNRF2P1, KPNA3, IFI27L1, DCHS2, HIP1R, ITGA9, FEZF1, HTT-AS,
GLIDR, NOL8, ZBTB4, TMEM25, PKIA, PRIMA1, PPIL1, RNF138P1, EPC2, SLIT1, CLHC1, FAM219B, CR1L, PODXL2, FBRSL1, PAICS, CPSF3, SLC18B1, FBXL19, RAD51B, EIF4E1B, NUBP1, GRIN3B, CHCHD6, HEXD,
RNF157, HSPA6, MAGI2-AS3, ZNF57, FXR2, RAB3IL1, UBE2E2, SAMD14, ZNF641, A1BG, STAC, PTPN12, SNORD44, C3orf80, RUSC1-AS1, CCDC28A, ATP2C1, RSPH3, PRRT2, HELB, ZMYM6, SHFL, CCDC28B, PPP2CB, DPY19L2P2,
NUP160, DZIP1L, ATP6AP2, STX7, MMS22L, HMGN4, SNAI3-AS1, LACC1, NONO, HECW2, AVL9, ADAT3, TUBB2A, HEXA, CD164, MIR4323, ERBB3, CLCN5, LOC439994, CNTNAP3B, THAP8, PATZ1, REM1, FMNL2, DLG3,
SLC9A8, GLIPR2, BCO2, DNAJC28, SCNN1B, KAT6A, MIR4799, NEMP2, EML1, P2RY2, ZMYND11, ONECUT2, NUP153, ZYG11A, PXDC1, MAP3K10, ROR2, ZNF547, LOC388588, WFDC2, SPRED1, GPN1, YWHAQ, CKAP4, CUL3,
MIR4638, RABEP2, SMIM13, CFL2, LOC286059, MB21D2, MBD6, TMEM14B, SH2B1, MAEA, GSG1L, ACBD3, SVIL, ITGA8, FKBP8, TRMT5, NRXN1, MROH8, CRYBB2P1, LOC100287482, MRPL28, ZNF784, GPR37, CRYZ, MPHOSPH10,
FAABTP, LOC100131193, KIAA0319, TAF3, PITPNC1, CALM3, FAM117B, IL17D, CCDC180, ING5, PSMD14, HPSE, UBE2V2, SCYL2, EBF3, AMER2, SIX6, LAD1, KAAG1, MIR4497, CEP97, IL1RAPL2, ADRB1, RILPL2, PGBD2,
LMNTD1, ITGB3BP, ICA1L, PEF1, SPMIP4, NELFA, DYRK3, GPN3, STKLD1, CPED1, UBN1, LOC100506033, KIAA1958, B9D1, DACT2, DDHD2, MYO1D, ZNF582, KIAA0040, CCL2, TWIST1, CCDC61, IFT88, PJVK, RPS10-NUDT3,
NIPAL2, CEP68, ADAMTS7, ABLIM1, OXSR1, RALYL, FEM1B, ZBTB20, NFE2L3, GLIPR1L1, YAP1, SNORD18A, ZBTB16, MACROH2A2, FAM47E-STBD1, H2BC26, NCS1, LOC100506012, OTUD1, WBP4, LENG8, SOX18, TRAF3, ITPKC, SYCP2L,
MKLN1, ARHGAP22, FABP5P3, GPR173, CACNA1D, MAP3K5, RALGAPB, NDUFA11, FAM91A1, MAPKAPK5, ALS2, JDP2, RPS10, MCM7, LOC285484, ITGB5, CNIH3, ANTKMT, LOC283194, RALGAPA1, MOB3A, CITED4, SLC35E2B, CABP1, NRK,
SACK1H, MTARC2, RIC3, ARHGAP31, NME3, TLL1, NRIP1, ADORA2B, IRX5, DAGLA, FAM111A, GTF2H2C, CRELD1, FAM171A1, PLSCR3, ABCG4, FLJ35946, ARID1A, UGCG, SLC6A4, ISY1-RAB43, EXOC4, TAMALIN, SLC35D3, FLT3LG,
PANK4, LOC285074, TMEM63A, ODAD4, MON1B, LOC100130451, ZNF440, HADHA, CIMIP6, HTRA2, BCL10, LOC100128977, FDXACB1, CHMP4C, HS6ST3, TCHP, CHRNA5, CCDC85A, FGFR4, MACF1, DGKG, ASXL1, NOVA1, UBAC2, HNRNPUL2,
ZNF853, LRCH3, LOC100287177, HEXB, IFT25, FZD9, ZNF629, TXNL4B, DUSP19, LPIN3, SETD9, PARP3, LOC645206, NEK8, MAL, ATXN7, ST3GAL6, CARMIL1, PDIA3, COL6A4P1, LARP1B, STXBP6, SMAD3, ULK1, SLC71A3P,
NAA38, TTC21A, FAHD2B, MDGA1, BMPR2, INPP5E, DPY19L3, NR2C2, PCDHGB1, ISY1, PTPN11, PIEZO1, SARM1, DHFR2, E2F5, CHSY3, NOP53, YWHAH-AS1, MIR4492, GIPR, BCAP29, DKK1, CMTM7, GTF3C6, FANCG,
SOBP, TIMM13, ARPC4-TTLL3, ZKSCAN8, PCDHB15, KAZALD1, DGKK, LOC100129480, KCNA6, ADGRA3, ZNF16, DIP2C, LOC728723, ME1, FZD2, NECTIN3, C20orf96, LOC100133091, ARNT2, MYRIP, DNAH7, UBR3, PALS2, SP9, CENPS-CORT,
PDGFB, CCDC184, RNF214, MIR4707, TMEM91, RAB3C, HAPLN3, LAP3, BOK-AS1, PBRM1, PCBD1, ZNF740, PCP4L1, NATD1, RXFP3, ENDOG, CD274, BMP2, SETD2, TECPR1, CHD3, ADCY8, LINC02249, IGDCC3, CXCL2,
PELO, SLITRK5, CSMD3, JARID2, ARHGEF17, AGL, LOC100505854, FZD8, LDHC, MTSS2, FAM185A, AIMP2, POC1A, HES7, LPP, SALL3, EVC, MKS1, ARHGAP27, ZNF391, PROSER2, DYNC1LI2, KIF9, SLF2, LINGO1,
MIDEAS, DYNC2I2, BAIAP2, MAPK1, LOC387647, USP45, STON1-GTF2A1L, RAB43, SPTSSB, SOWAHD, ZFYVE28, BACC1, NPC1, KLF14, ITGA1, RABL2B, DIPK2A, TFAP2A, BCL2L1, PCDHGA2, PRSS12, ZSWIM4, IRX4, JADE3, NUDT4B,
FBXW7, RIPOR2, ZDHHC14, POLD4, CXCL1, KISS1R, MTERF3, WSCD2, H2AC16, DSE, ADAMTS8, CPPED1, TOR1AIP1, ZMYND12, HIGD2A, HIPK3, EIF5A, INKA2, MAP3K1, WDR45, SDHAP1, NAP1L1, KIF20A, ST6GALNAC2, ZNF18,
PFKFB4, LOC286002, AR, PTGR3, JRK, EFNA5, SPATA2, EFNB2, FZD7, MLF2, ZNF252P-AS1, STK32A, WWC2-AS2, HOTTIP, PAQR5, GPR39, LRRC3B, TTC32, ACOX1, ADAMTS15, SNORD25, FKBP14, BPNT2, CYB561D2, SIX3,
LOC392232, C1orf53, NFKB1, TRAPPC2B, COXFA4L3, CAHM, MIA3, PLEKHH1, RPL23AP7, NEUROG1, RXYLT1, COL19A1, LOC100499177, ZNF600, EFCAB7, IGFBPL1, PARVA, GTF2F1, SDK1, HAND2, LTBP3, SNRPD2, FAM151B, CYP51A1, TM4SF19,
DAPK1, ZNF286A, SEC22C, AKIRIN2-AS1, NXPH2, SNORD43, DDX1, FHIP1A, YEATS2, EPSTI1, LMAN2, RC3H2, ZNRF3, BRD3, TMEM14C, MZT2A, NCKAP5, MARVELD1, KCTD12, LOC100130950, GRID2, GOLGA7B, SPHKAP, ZBED3, PHLDA3,
PALD1, DPP3, BRPF1, SOWAHB, MXD4, VWA3B, PCDHGC4, TMEM221, JOSD1, KRIT1, OSBP, MIR3199-1, FBXW8, IPO13, EFTUD2, GULP1, ZNF503-AS2, ZNF829, TBXA2R, TLE6, DYNC1I1, LRRK1, SMYD2, AAR2, NUDT4,
AMMECR1L, FOCAD, MICOS13, USP43, ICOSLG, KHNYN, SLFN5, MED24, POLR2M, ENO4, SNORD95, MOCS2, C11orf91, GNG5, AKAP8, HOXA13, SSH2, AP5B1, MIR9-2HG, ABCE1, RSPO3, BBS5, ISL1, NALF2, CMTM4,
MBD3, PFN4, LOC646762, LOC100129250, GEN1, MIR3661, NEXN, FUT9, SLC22A5, SERTAD4, LYRM4, CRAMP1, CENPM, ZNF263, ZCWPW1, SMAD2, DPY30, PYGO2, HTRA3, TUBB4A, PSMD6, SCCPDH, LRRK2, LLGL1, FAM162B,
ZNF318, CORO1A, ACBD7, SLC41A1, THEM4, EWSR1, COL7A1, UNK, ELP1, LOC100287216, NQO1, APAF1, DLG1, DAPK2, SNORD54, ZMYND10, WWC3, LYSMD2, FER1L5, NOS1AP, HDGFL2, ZNF354C, ITGB8, H2AC4, DECR1,
PDXDC1, GLUL, COL5A1, ZNHIT1, CGGBP1, HMCN1, SNX25, HERC1, ZNF581, ZBTB1, SNX24, FOXF2, SSTR2, CPOX, STX10, LOC400891, CNTNAP2, GSTP1, NTN1, METTL24, ENPP2, PLIN2, NOP9, PEMT, LIN9,
CCDC77, EFR3A, UGT8, CEP250, CHPT1, ENTREP3, RNF103-CHMP3, OGFR, SNORD61, MIR4258, MGC16275, MIR3655, IFT70B, ALDH1A3, TAF4, ZNF843, MIR1292, BTBD9, PRKCA, GOLGA8B, RAPGEF3, CASD1, KCNN1, LOC440925, KLF16,
DSG2, CC2D2B, NPTX2, MIR18A, LOC728084, SOX5, MAP3K15, NRM, PPP1R42, HPSE2, DPYSL2, ATOSB, NAPEPLD, KCNMB4, KIF9-AS1, TNRC18, PTGFR, RAVER2, MAIP1, TMEM35B, PDE8A, CENPT, PPIL6, DOCK3, TPRG1L,
LOC642361, COQ6, CDCA2, BCHE, SERF2-C15ORF63, ZDBF2, KANK3, TFAP2E, LRP3, L3HYPDH, SDHAP2, LAMA5, FMNL1, FUNDC2, TRIM36, NBPF1, TLR3, MAP3K6, DRC8, RBCK1, SV2B, MAP4, TYW5, CEP44, NACA,
ZNF75D, SLC12A7, NDNF, TEP1, DOLK, WNK4, VMA22, WAC, DEF8, MIR21, CRISPLD2, GGTA1P, ARHGEF26-AS1, LOC643037, RIPPLY2, MIRLET7I, CLSPN, DHX57, HSD17B7, ELMOD1, AMIGO1, CDNF, SH3GLB1, E2F6, ARMC3,
TTC9, KAT6B, MEGF9, TLK2, H3C11, ZNF510, NTMT2, MRPL4, ZNF365, SCYL3, ZNF284, SCN1B, CXCL3, RO60, MFSD1, NTN4, P2RY1, RUNX1T1, EPN2, QDPR, ZNF771, DKFZP434A062, PEX14, MTMR2, TVP23B,
APLN, PTGFRN, MIR17, RPP40, MARCHF8, NUDT19, KBTBD11, ESPL1, FOXN4, UBE2S, RFC4, HAGH, LINC00526, LOC284395, TOMM6, TMEM138, MOB2, PKIG, CDH1, AHCYL2, KHDRBS1, BHLHE23, ZXDB, CORO7-PAM16, RASA1,
NFIA, KIF1B, LOC100128640, DPY19L2P3, MPC2, RELN, CFAP144, CDK20, ANKRD11, C1R, PDK2, LOC728819, SNORA7A, PTOV1, DERA, FTSJ3, MEGF6, C12orf42, GORASP1, DNAH12, NKD2, ALKBH5, EPB41L3, TMTC2, GFRA1,
ADNP2, LINC00954, CEP41, JADE2, LRRTM1, INSYN2B, UPF2, TNK2, GTF2H2C_2, ZNF658, SIK3, ELOVL5, LOC400752, SLC35F5, KIF13B, PTMS, SLC24A3, ZSWIM8, CALHM4, STK32B, CFAP300, HERPUD1, TIGD3, FUT2BP, TXNDC12,
CT62, KCTD11, ST8SIA4, ZNF777, ZNF557, LINC01465, SPDYA, DLG4, MATR3, PIGS, KCNIP4, SLC4A1AP, TSGA10, NALF1, SLC12A5, ANKEF1, NICOL1, DNAJC7, ZNF431, SNORA9, FAM161B, CNN2, RASA2, STRIP2, SNORD2,
NOL4L, ABHD14A-ACY1, TEKT4, RPRD1A, LOC283856, TIMM9, NRG4, CHLSN, P4HTM, HOXA6, RBM24, LOC100288069, PCDHA10, FOXI3, FSTL4, PTPRZ1, POLG, LOC643201, FARS2, SP110, JTB, ZNF491, TP53INP1, PRDM10-DT, SLC9A2,
IRF8, KIAA0586, SESTD1, TCEA1, ZNF2, LOC440434, YTHDF2, CBX3P2, YPEL1, PCDHGA7, DNAH11, YBEY, WASH2P, TUBGCP2, MVD, ARMC5, PRNP, ZNF813, TMEM192, FOXA1, EFNA2, CNPY2, LGALSL, KCNH4, LOC338799,
YBX3P1, OASL, HLA-L, PLXNC1, LRRC32, SPATA4, MAGI3, RPUSD2, SEPTIN7P9, ADCY9, PATJ, CDC14B, LONRF3, SLC6A6, TM4SF19-DYNLT2B, RESF1, LOC284648, MIS12, SP3, HOMER1, OXA1L, ZNF362, ONECUT1, PLEK2, RGS7BP,
MIR3656, MMP7, LRRC37A3, PLOD3, ARID2, CCDC122, C1orf122, KCNV1, PHF21A, DLAT, H4C3, CATSPER2P1, SNORA48, RAD51AP2, TMEM123, SNRPD3, NHLRC1, GCLM, CPEB2, DTX3, KIAA1586, BICD1, MAGI2, PAIP1, ZNF322,
WSCD1, HECTD4, ALDH5A1, TBCD, ISYNA1, CDC123, TRAF3IP2-AS1, ZNF134, GPAT3, LOC100507589, EFHD1, VSTM2A, RCOR2, IKZF2, SYN1, NUCB2, ZNF84, PTPMT1, MTHFS, FOXP1, TMT1B, ZNF702P, RBMS3, GALNT2, ADAMTS2,
AUTS2, CLVS2, GSX1, TRPA1, METTL5, RYR2, ZFAND1, TAC1, FBN2, LPP-AS2, C1orf87, KLF7, DTX4, LOC729156, ERBIN, ORAI1, TMCO4, LATS1, TEKT2, ZNF133, SPCS1, LOC100128338, RPL15, RDH10, SLC2A1,
RANBP1, DOCK1, VAMP4, RAP2A, RASSF10, KCTD21, FLJ16779, PRSS27, PAGR1, MRPL53, DGKZ, TAF6, SH3TC1, CYB5D1, MAP2K7, LOC100289561, F11R, ADAM23, HPCA, PLS3, TLCD4-RWDD3, MEIG1, FBXL12, PFDN4, ZNF544,
CACNB4, DUT, BMP4, NKX2-3, MIR212, PPP3R1, NMRK2, NUDCD3, WDR26, DXO, ATAD3B, ABHD6, ORC4, ZCCHC2, RNF217-AS1, XKR4, SPATA24, IFT74, TMEM158, CLUHP3, ZNF444, TPD52, BCL9L, TRPC1, BLOC1S6,
RPS19, LDB1, PLA2R1, LIN28B, TRIM56, FYTTD1, HAR1B, TLE2, RCAN1, TSPYL1, SETD4, TMEM8B, LOC647323, HIPK1, PNMT, LIX1L, MIOS, THAP12, DERL3, WDPCP, HADHB, NAGLU, P3H3, LOC100286793, ZNF570,
TADA2A, MRPL48, TNIK, NR2F6, LOC100506409, DHDH, RMND5A, PLXNA4, PGM5, FOXD1, IGSF9, RYK, NPHP3-AS1, SQOR, UPP1, ZNF579, LOC440173, PPP1R9B, PPP1R13L, CAPRIN2, UBE2B, PGM5P2, YIPF6, PARD3B, PIR,
TXLNA, ANKS1B, NETO1, MAP3K4, CIBAR1-DT, RBM4B, WHAMMP2, BOD1L1, PUS7, B3GAT2, RHEB, AS3MT, MT1X, RALY, ATF4, ZBBX, HAX1, KDM5A, MIR4453, DNAJC5, PLEKHO1, UBE2Q2, POU4F2, H2BC18, ATP12A,
NRSN1, PDE4DIP, CAMSAP1, CCDC62, ADAMTS12, HOXC8, SNORA57, CH25H, TJP2, LOC100506394, YJU2, KCNAB2, LOC338651, HNRNPL, LOC645513, RGS10
